# geranyl diphosphate biosynthetic process

Organism: Escherichia coli K-12
Source: Gene Ontology annotations
Aspect: biological process
Evidence codes: IMP mutant phenotype

The chemical reactions and pathways resulting in the formation of geranyl diphosphate.

Genes annotated directly (1):
- ispA (geranyl diphosphate/farnesyl diphosphate synthase): acts upstream of or within, IMP PMID:15809342

Identifier: GO:0033384
Synonyms: geranyl diphosphate anabolism; geranyl diphosphate biosynthesis; geranyl diphosphate formation; geranyl diphosphate synthesis; geranyldiphosphate biosynthetic process
Parent terms: is a phospholipid biosynthetic process; is a terpenoid biosynthetic process; is a geranyl diphosphate metabolic process
